Organism: Homo sapiens
Source: DSigDB
Evidence: kinase inhibitor profiling, Roche panel

Targets (1):
- CLK4 (CDC like kinase 4): Ki 3.16228 nM

Compound: Kinome_1890
